# GUT

Organism: Homo sapiens
Source: Enrichr library TISSUES Experimental 2025
Set type: genes or proteins expressed in a tissue or cell type
Resource: https://tissues.jensenlab.org/Search

Genes (1448):
A2M, AARS1, ABAT, ABCC11, ABCC12, ABCE1, ABHD14A-ACY1, ABI3BP, ACAA2, ACAD9, ACADM, ACADS, ACADVL, ACE, ACE2, ACIN1, ACLY, ACO1, ACO2, ACOD1, ACSF2, ACSS1, ACTA1, ACTA2, ACTBL2,
ACTC1, ACTG1, ACTG2, ACTN1, ACTN2, ACTN4, ACY1, ADAR, ADD1, ADH1A, ADH5, AEBP1, AFDN, AFG3L2, AGL, AGO1, AGO2, AGO4, AGPAT5, AGPS, AGR2, AGR3, AGRN, AHCYL1, AHNAK,
AHSG, AIFM1, AIMP1, AK2, AK3, AK5, AKAP12, AKR1A1, AKR1B1, AKR1B15, ALDH16A1, ALDH18A1, ALDH1A1, ALDH1A3, ALDH1B1, ALDH1L1, ALDH1L2, ALDH2, ALDH4A1, ALDH6A1, ALDH7A1, ALDH9A1, ALDOB, ALDOC, AMBP,
AMPD2, ANK2, ANKFY1, ANKLE2, ANKRD18B, ANO6, ANPEP, ANXA1, ANXA11, ANXA13, ANXA2, ANXA3, ANXA4, ANXA5, ANXA6, ANXA7, AOC1, AP1B1, AP1G1, AP2A1, AP2A2, AP2B1, AP2M1, AP3D1, APEH,
APEX1, API5, APMAP, APOA1, APOA4, APOB, APOE, APPL1, APRT, AQR, ARCN1, ARFGAP3, ARHGAP1, ARHGAP18, ARHGDIA, ARHGDIB, ARHGEF2, ARPC1A, ARPC2, ASAH1, ASAP1, ASL, ASMTL, ASPH, ASS1,
ATAD3B, ATIC, ATL3, ATP11A, ATP13A1, ATP1A3, ATP2A2, ATP2A3, ATP2B1, ATP2B4, ATP5F1A, ATP5F1B, ATP5F1C, ATP5PB, ATP5PD, ATP5PO, ATP6V0A2, ATP6V0A4, ATP6V1A, ATRN, ATRNL1, BASP1, BCAM, BCLAF1, BDH2,
BLVRA, C1D, C3, C4A, C4B, CA2, CAB39, CALD1, CALR, CAND1, CAND2, CANX, CAP1, CAPN1, CAPN2, CAPNS1, CAPRIN1, CAPZB, CARD10, CARM1, CARMIL1, CASK, CAVIN1, CAVIN2, CBX1,
CBX3, CBX5, CCAR1, CCAR2, CCDC182, CCDC22, CCDC93, CCT2, CCT3, CCT4, CCT5, CCT6A, CCT6B, CCT7, CCT8, CD163, CD2AP, CDC37, CDC42BPB, CDC5L, CDH17, CDHR2, CDK5RAP3, CEBPB, CEL,
CFH, CFL2, CGN, CHCHD3, CHD3, CHD4, CHDH, CHID1, CKAP4, CKAP5, CKB, CLCA1, CLCA4, CLTC, CLU, CMBL, CMPK1, CMYA5, CNDP2, CNN1, CNN2, CNN3, CNOT1, CNOT12, COL12A1,
COL14A1, COL15A1, COL18A1, COL1A2, COL6A1, COL6A2, COL6A3, COLEC12, COLGALT1, COMT, COPA, COPB1, COPB2, COPG1, COPG2, CORO1A, CORO1B, CORO1C, CORO6, CORO7-PAM16, COTL1, CP, CPNE1, CPSF1, CPSF2,
CPSF6, CPSF7, CPVL, CRAT, CRMP1, CRYL1, CS, CSDE1, CSE1L, CSPG4, CSTF3, CTNNA1, CTNNB1, CTNNBL1, CTNND1, CTPS1, CTPS2, CTSA, CTSB, CTSD, CTTN, CUL1, CUL2, CUL3, CUL5,
CYB5R1, CYB5R3, CYFIP1, CYFIP2, CYGB, CYP2W1, DAB2, DARS1, DARS2, DBN1, DCC, DCTN1, DCTN2, DDAH1, DDAH2, DDB1, DDC, DDI1, DDX1, DDX17, DDX19A, DDX23, DDX25, DDX39A, DDX39B,
DDX3X, DDX4, DDX42, DDX46, DDX5, DDX6, DECR1, DEK, DENND3, DERA, DES, DHRS11, DHX15, DHX16, DHX8, DHX9, DIAPH1, DLAT, DLST, DMBT1, DNAJB1, DNAJB4, DNAJC10, DNAJC11, DNAJC13,
DNAJC8, DNM1, DNM1L, DNM2, DNM3, DOCK1, DPP4, DPYS, DPYSL2, DPYSL3, DPYSL5, DSG2, DSPP, DSTN, DTD1, DTYMK, DYNC1H1, DYNC1I2, DYNC1LI1, DYNC1LI2, DYSF, ECH1, ECHS1, ECPAS, EDC4,
EEA1, EEF1A1, EEF1A2, EEF2, EEFSEC, EFEMP1, EFTUD2, EHD1, EHD2, EHD3, EHD4, EIF2A, EIF2S1, EIF2S2, EIF2S3, EIF2S3B, EIF3A, EIF3B, EIF3C, EIF3CL, EIF3D, EIF3H, EIF3I, EIF3L, EIF3M,
EIF4A1, EIF4A2, EIF4A3, EIF4B, EIF4G1, EIF4G2, EIF4H, EMC1, EMILIN1, EML4, ENO1, ENPEP, ENPP7, EPB41, EPB41L1, EPB41L2, EPB41L3, EPCAM, EPHX2, EPPK1, EPRS1, EPS8, EPS8L2, EPS8L3, ERAP1,
ERLIN1, ERLIN2, ERO1A, ERO1B, ERP29, ERP44, ESD, ESYT1, ESYT2, ETFA, ETFDH, EXOC2, EXOC3, EXOC4, EXOC5, EXOC6B, EXOC7, EZR, F13A1, FABP1, FABP2, FABP5, FAM120A, FAM81B, FARP1,
FARSA, FARSB, FASN, FBF1, FBL, FBN1, FBN2, FBXO28, FCGBP, FERMT1, FERMT2, FERMT3, FGA, FGB, FGG, FIGNL1, FKBP10, FKBP15, FKBP3, FKBP4, FKBP9, FLII, FLNA, FLNB, FLNC,
FLOT1, FMO1, FMO5, FN1, FN3K, FNIP1, FSCN1, FTH1, FUBP1, FUBP3, G3BP1, G3BP2, GAA, GAK, GALE, GALK1, GALM, GALNT14, GALNT17, GALNT2, GANAB, GAPDH, GARS1, GART, GBE1,
GBP1, GBP2, GBP5, GC, GCLC, GCN1, GDA, GDI1, GDI2, GEMIN5, GFAP, GFPT1, GFPT2, GGCT, GGH, GIGYF2, GIT1, GKAP1, GLG1, GLOD4, GLYAT, GLYR1, GMFB, GMPS, GNA11,
GNA12, GNA13, GNAI2, GNAQ, GNAZ, GNPDA1, GNPDA2, GOLGA4, GOLGA8F, GOLGA8G, GOLGB1, GOLT1A, GOT2, GPC4, GPC6, GPD1, GPD1L, GPD2, GPS1, GRHPR, GRID2, GSN, GSR, GSTA1, GSTA2,
GSTA3, GSTA5, GSTM1, GSTM2, GSTM3, GSTM4, GSTM5, GSTO1, GSTP1, GTF2I, GUCY1B1, GUSB, H1-10, H1-3, H1-6, H2BC1, H2BC13, H2BC14, H2BC15, H2BC17, H2BC18, H2BC26, H2BC3, H2BC5, H2BC9,
H4C15, H6PD, HACD3, HACL2, HADH, HADHA, HADHB, HARS1, HBA1, HBA2, HBE1, HBG1, HBG2, HBZ, HCFC1, HCFC2, HDAC1, HDAC2, HDAC3, HDGF, HDGFL2, HDHD3, HDLBP, HEBP1, HECTD3,
HEXA, HEXB, HIP1, HKDC1, HMGB1, HMGB2, HMGB3, HMGCS2, HNMT, HNRNPA0, HNRNPA1, HNRNPA1L2, HNRNPA2B1, HNRNPA3, HNRNPDL, HNRNPF, HNRNPH1, HNRNPK, HNRNPL, HNRNPLL, HNRNPM, HNRNPR, HNRNPU, HNRNPUL1, HNRNPUL2,
HOMER3, HP1BP3, HPX, HSD17B10, HSD17B11, HSD17B12, HSDL2, HSP90AA1, HSP90AB1, HSP90B1, HSPA12A, HSPA12B, HSPA1A, HSPA1B, HSPA1L, HSPA2, HSPA4, HSPA5, HSPA6, HSPA8, HSPA9, HSPB1, HSPD1, HSPG2, HSPH1,
HUWE1, HYOU1, IARS1, IARS2, ICAM1, IDE, IDH1, IDH2, IDH3A, IGF2BP1, IGF2BP2, IGF2BP3, IGF2R, IGSF10, ILF2, ILF3, ILK, IMMT, INA, INF2, INTS3, IPO4, IPO5, IPO7, IPO8,
IPO9, IQGAP1, IQGAP2, IRF7, ISYNA1, ITGA1, ITGA5, ITGAV, ITGB1, ITIH2, IVD, JAKMIP2, JUP, KARS1, KCNK15, KCTD12, KDM1A, KHDC1, KHDRBS1, KHDRBS2, KHSRP, KIF5A, KIF5B, KIFAP3, KLC1,
KLC4, KNG1, KPNB1, KRT1, KRT10, KRT12, KRT13, KRT15, KRT16, KRT17, KRT18, KRT19, KRT2, KRT20, KRT24, KRT25, KRT26, KRT27, KRT28, KRT31, KRT32, KRT33B, KRT35, KRT36, KRT37,
KRT38, KRT4, KRT6B, KRT7, KRT71, KRT72, KRT73, KRT74, KRT77, KRT79, KRT8, KRT9, KTN1, L1CAM, LACTB2, LAD1, LAMA4, LAMA5, LAMB1, LAMC1, LAMC3, LANCL1, LAP3, LARS1, LBR,
LCT, LDHA, LDHAL6B, LDHC, LDHD, LETM1, LGALS3BP, LGALS4, LGMN, LIMA1, LMAN1, LMAN2, LMBRD1, LMNA, LMNB1, LMNB2, LMOD1, LNPEP, LOC112694756, LONP1, LPCAT4, LPP, LRPPRC, LRRC47, LRRC59,
LSAMP, LTA4H, LTBP4, LTF, LUM, LZTS2, MACF1, MACROH2A2, MAGED1, MAMDC4, MAN2A1, MANBA, MAOA, MAOB, MAP1B, MAP3K4, MAP4, MAPK14, MAPK8IP3, MARS1, MCAM, MCCC1, MCCC2, MCM3, MCM5,
MCM6, MCM7, MDH2, MED12, MED14, MELTF, MEP1A, METTL18, MFN1, MFN2, MGA, MICAL1, MISP, MLEC, MMP1, MMP12, MMUT, MOGS, MOV10, MPPE1, MRC2, MRE11, MSH2, MSH6, MSN,
MTA1, MTAP, MTDH, MTHFD1, MTHFD1L, MTMR10, MTREX, MTTP, MUC5B, MVP, MX1, MX2, MYBBP1A, MYH10, MYH11, MYH14, MYH6, MYH9, MYLK, MYO18A, MYO1A, MYO1B, MYO1D, MYO1E, MYO1F,
MYO5A, MYO5B, MYO6, MYO7A, MYO7B, MYOF, MYPN, NAALADL1, NAB1, NAB2, NAE1, NAGK, NAMPT, NANS, NAP1L4, NAPRT, NARS1, NASP, NAT10, NCAM1, NCBP1, NCKAP1, NCLN, NDUFA10, NDUFA9,
NDUFB4, NDUFB9, NDUFS1, NDUFS3, NDUFV1, NDUFV2, NEFH, NEFM, NEK9, NELFB, NES, NEXN, NFKBIL1, NHERF1, NHERF4, NIBAN2, NID1, NID2, NIPSNAP1, NIPSNAP2, NIT1, NIT2, NKTR, NME2, NNT,
NOMO1, NOMO2, NOMO3, NONO, NOP56, NOP58, NOTCH1, NPEPPS, NPLOC4, NPM1, NPPC, NRIP1, NSF, NT5E, NUCB1, NUCKS1, NUDT21, NUMA1, NUP107, NUP133, NUP155, NUP160, NUP205, NUP88, NUP93,
OAT, OGA, OGDH, OGDHL, OGN, OGT, OLA1, OLFML3, OSBP, OTC, OTUB1, OXCT1, OXSR1, P3H1, P3H2, P3H3, P4HA1, P4HB, PA2G4, PACSIN1, PACSIN2, PAFAH1B1, PAICS, PAM16, PANK4,
PAPSS1, PAPSS2, PARK7, PARP1, PBLD, PCCA, PCDH18, PCK2, PCMT1, PCNA, PCYOX1, PDCD4, PDCD6IP, PDE4DIP, PDIA2, PDIA3, PDIA4, PDIA5, PDIA6, PDLIM1, PDLIM5, PDPR, PDS5A, PDS5B, PDXDC1,
PDXK, PEBP1, PELP1, PFAS, PFKL, PFKM, PFKP, PFN1, PGK1, PGK2, PGLS, PGM1, PGM2, PGM3, PGM5, PGRMC1, PHB1, PHB2, PHGDH, PITPNA, PITPNB, PITRM1, PKLR, PKM, PKP2,
PKP3, PLAA, PLCB3, PLCG1, PLEC, PLIN3, PLOD1, PLOD3, PLS1, PLS3, PLVAP, PM20D1, PMEL, PMEPA1, PMPCB, PMVK, PNN, POF1B, POGLUT3, POLH, POLR2A, POLR2B, POSTN, PPA1, PPA2,
PPIA, PPIAL4A, PPIAL4G, PPIB, PPID, PPP1CA, PPP1R12A, PPP1R7, PPP2R1A, PPP2R5D, PPP6R3, PPY, PRDX1, PRDX2, PRDX3, PRDX4, PRDX5, PRKAA1, PRKAA2, PRKAR2A, PRKAR2B, PRKX, PRMT5, PROC, PROS1,
PRP4K, PRPF19, PRPF40A, PRPF6, PRPF8, PRPH2, PSMA3, PSMA4, PSMA5, PSMA6, PSMB1, PSMB2, PSMB5, PSMB8, PSMC1, PSMC2, PSMC3, PSMC4, PSMC6, PSMD1, PSMD11, PSMD12, PSMD13, PSMD2, PSMD3,
PSMD5, PSME1, PSME2, PSPC1, PTGFRN, PTK7, PTPN11, PTPN23, PYGB, PYGL, PYGM, PZP, QARS1, QDPR, RAB11A, RAB14, RAB21, RAB2B, RAB3GAP1, RAB3GAP2, RABGGTA, RACK1, RAD21, RAD21L1, RAD50,
RAI14, RALY, RAN, RANBP6, RANGAP1, RAP1A, RAP1GDS1, RARS1, RBM12, RBM25, RBMXL3, RCC2, RDX, RECQL, RGN, RHOC, RIC8A, RIMBP2, RNASE7, RNASEH1, RNF20, RNPEP, RO60, ROCK1, ROCK2,
RPL10A, RPL11, RPL13A, RPL18, RPL18A, RPL19, RPL23A, RPL3, RPL4, RPL5, RPL6, RPL7, RPL7A, RPL8, RPL9, RPLP0, RPN1, RPN2, RPS11, RPS18, RPS19, RPS2, RPS27A, RPS3, RPS3A,
RPS5, RPS6, RPS6KA1, RPS6KA2, RPS6KA3, RPS6KA6, RPS7, RPS8, RPS9, RPSA, RRBP1, RRP12, RSL1D1, RTCB, RTRAF, RUFY1, RUVBL1, RUVBL2, SACS, SAE1, SAFB, SAFB2, SAMHD1, SAMM50, SAP18,
SAR1A, SARS1, SART1, SART3, SBDS, SCARB2, SCGN, SCP2D1, SCPEP1, SDHA, SDHB, SEC13, SEC23A, SEC23B, SEC23IP, SEC24C, SEC24D, SEC31A, SEC61A1, SEC61A2, SEC63, SEL1L, SELENBP1, SEMA4A, SEPTIN10,
SEPTIN11, SEPTIN2, SEPTIN6, SEPTIN7, SEPTIN8, SEPTIN9, SERBP1, SERPINA1, SERPINC1, SERPINH1, SF3A1, SF3A2, SF3A3, SF3B1, SF3B2, SF3B3, SFPQ, SFXN1, SFXN3, SGPL1, SH3BP1, SHCBP1, SIN3A, SIX5, SKA3,
SKIC2, SKIC3, SLC12A2, SLC25A12, SLC25A13, SLC25A20, SLC25A24, SLC25A3, SLC3A2, SLC4A1, SLC5A1, SLC5A4, SLC9A1, SLK, SLMAP, SMARCA1, SMARCA2, SMARCA4, SMARCA5, SMARCC1, SMARCC2, SMC1A, SMC3, SMC4, SMCHD1,
SMTN, SND1, SNRNP200, SNRNP40, SNRNP70, SNRPA1, SNX1, SNX2, SNX5, SNX9, SOAT1, SOD1, SOD2, SORBS2, SORD, SP100, SPAG9, SPATA17, SPCS2, SPTAN1, SPTB, SPTBN1, SPTBN2, SPTBN4, SQOR,
SRCAP, SRFBP1, SRP68, SRP72, SRPRB, SRRT, SRSF1, SRSF9, SSB, SSRP1, ST13, STAT1, STAT3, STAT5A, STAT5B, STIP1, STMN1, STMN3, STOM, STOML2, STRBP, STT3A, STT3B, STXBP1, STXBP3,
SULT1A2, SULT1B1, SULT1C4, SULT1E1, SULT2A1, SUN2, SUPT16H, SUPT6H, SYCP2, SYNCRIP, SYNE1, SYNM, SYNPO2, TAC4, TAGLN, TAGLN2, TAGLN3, TALDO1, TANC2, TARS1, TARS3, TBCA, TBCB, TBCD, TCP1,
TES, TET2, TEX10, TF, TFAM, TFG, TGFBI, TGM2, THRAP3, TIPRL, TJP1, TKFC, TKT, TLN1, TLN2, TMED10, TMED4, TMED9, TMEM143, TMEM43, TMPRSS13, TMPRSS4, TNNC1, TNNI3, TNPO1,
TNPO2, TNPO3, TNS1, TNS3, TOMM70, TOP1, TOP2A, TOP2B, TP53BP1, TPI1, TPM2, TPM4, TPP2, TPPP3, TPR, TRAP1, TRIM25, TRIM28, TRIP13, TRIP6, TRRAP, TTLL12, TUBA1A, TUBA3C, TUBA3D,
TUBA3E, TUBB, TUBB2B, TUBB4A, TUBB4B, TUBB6, TUBB8, TUBB8B, TUBGCP2, TUFM, TXNL1, TXNRD1, U2AF2, U2SURP, UACA, UBA1, UBA2, UBA6, UBA7, UBB, UBC, UBE2K, UBE3A, UBE4A, UBR2,
UBR4, UBTF, UCHL1, UFL1, UGDH, UGGT1, UGGT2, UGP2, UNC45A, UPF1, UQCRB, UQCRC1, UQCRC2, URI1, UROD, USH1C, USO1, USP13, USP14, USP39, USP47, USP5, USP7, USP9X, UTRN,
VAC14, VAPB, VARS1, VASP, VAV2, VCAN, VCL, VCP, VDAC1, VDAC2, VIL1, VIM, VPS13C, VPS18, VPS26A, VPS35, VPS35L, VPS45, VPS4A, VPS4B, VPS72, WARS1, WASHC4, WASHC5, WDR1,
WDR35, WDR82, XDH, XPNPEP1, XPNPEP2, XPO4, XPO7, XPOT, XRCC5, XRCC6, YARS1, YWHAB, YWHAE, YWHAG, YWHAH, YWHAQ, YWHAZ, ZBTB7C, ZFC3H1, ZNF607, ZSWIM4, ZYX, ZZEF1
